Organism: Homo sapiens
Source: miEAA, miRWalk Pathways mature

microRNAs (13):
- hsa-miR-1-3p
- hsa-miR-10a-5p
- hsa-miR-122-5p
- hsa-miR-1260b
- hsa-miR-193b-3p
- hsa-miR-26b-5p
- hsa-miR-324-5p
- hsa-miR-335-5p
- hsa-miR-422a
- hsa-miR-484
- hsa-miR-769-5p
- hsa-miR-9-5p
- hsa-miR-92a-3p

microRNA set: hsa00120 Primary bile acid biosynthesis
